Organism: Drosophila melanogaster
Source: Alliance of Genome Resources disease annotations
Evidence codes: IEA electronic annotation

Associated genes (45):
- CG31926 (uncharacterized protein): implicated via orthology, IEA based on REN (Hsa)
- Spn43Aa (Serpin 43Aa): marker via orthology, IEA based on Serpinf1 (Rno)
- btl (breathless): marker via orthology, IEA based on Fgfr2 (Rno)
- Spn47C (Serpin 47C): marker via orthology, IEA based on Serpinf1 (Rno)
- orb (oo18 RNA-binding protein): marker via orthology, IEA based on Cpeb1 (Rno)
- krz (kurtz): marker via orthology, IEA based on ARRB2 (Hsa), Arrb2 (Rno)
- Spn42Dd (Serpin 42Dd): marker via orthology, IEA based on Serpinf1 (Rno)
- hop (hopscotch): implicated via orthology, IEA based on JAK2 (Hsa), Jak2 (Rno)
- Spn28B (Serpin 28B): marker via orthology, IEA based on Serpinf1 (Rno)
- ple (pale): marker via orthology, IEA based on Th (Rno)
- ry (rosy): marker via orthology, IEA based on Xdh (Rno)
- CG31661 (uncharacterized protein): implicated via orthology, IEA based on REN (Hsa)
- Pkcdelta (Protein kinase C delta): marker via orthology, IEA based on PRKCD (Hsa)
- Arr2 (Arrestin 2): marker via orthology, IEA based on Arrb2 (Rno)
- Eip75B (Ecdysone-induced protein 75B): marker via orthology, IEA based on Nr1d1 (Rno)
- Pten (Phosphatase and tensin homolog): implicated via orthology, IEA based on Pten (Rno)
- Spn53F (Serpin 53F): marker via orthology, IEA based on Serpinf1 (Rno)
- Spn38F (Serpin 38F): marker via orthology, IEA based on Serpinf1 (Rno)
- rl (rolled): implicated via orthology, IEA based on Mapk1 (Rno)
- Pi3K21B (Pi3K21B): implicated via orthology, IEA based on Pik3r1 (Rno)
- CG31928 (uncharacterized protein): implicated via orthology, IEA based on REN (Hsa)
- Spn27A (Serpin 27A): marker via orthology, IEA based on Serpinf1 (Rno)
- CG15923 (uncharacterized protein): implicated via orthology, IEA based on TMEM67 (Hsa)
- Spn42Dc (Serpin 42Dc): marker via orthology, IEA based on Serpinf1 (Rno)
- Spn31A (Serpin 31A): marker via orthology, IEA based on Serpinf1 (Rno)
- Spn55B (Serpin 55B): marker via orthology, IEA based on Serpinf1 (Rno)
- Spn28Da (Serpin 28Da): marker via orthology, IEA based on Serpinf1 (Rno)
- Tbh (Tyramine beta hydroxylase): marker via orthology, IEA based on Dbh (Rno)
- Arr1 (Arrestin 1): marker via orthology, IEA based on Arrb2 (Rno)
- Spn88Eb (Serpin 88Eb): marker via orthology, IEA based on Serpinf1 (Rno)
- Spn88Ea (Serpin 88Ea): marker via orthology, IEA based on Serpinf1 (Rno)
- Ho (Heme oxygenase): implicated via orthology, IEA based on Hmox1 (Rno)
- Gprk1 (G protein-coupled receptor kinase 1): marker via orthology, IEA based on Grk2 (Rno)
- orb2 (orb2): marker via orthology, IEA based on CPEB4 (Hsa)
- Ddc (Dopa decarboxylase): marker via orthology, IEA based on Ddc (Rno)
- nec (necrotic): marker via orthology, IEA based on Serpinf1 (Rno)
- mTor (mechanistic Target of rapamycin): implicated via orthology, IEA based on Mtor (Rno)
- CG32683 (uncharacterized protein): marker via orthology, IEA based on Arrb2 (Rno)
- Hsp83 (Heat shock protein 83): marker via orthology, IEA based on Hsp90aa1 (Rno)
- Nos (Nitric oxide synthase): implicated via orthology, IEA based on Nos1 (Rno), Nos3 (Rno) | marker via orthology, IEA based on Nos3 (Rno)
- Timp (Tissue inhibitor of metalloproteases): implicated via orthology, IEA based on Timp2 (Rno)
- htl (heartless): marker via orthology, IEA based on Fgfr2 (Rno)
- Spn28F (Serpin 28F): marker via orthology, IEA based on Serpinf1 (Rno)
- amd (alpha methyl dopa-resistant): marker via orthology, IEA based on Ddc (Rno)
- Pu (Punch): marker via orthology, IEA based on Gch1 (Rno)

Disease: portal hypertension
Abnormal increase of resistance to blood flow within the hepatic PORTAL SYSTEM, frequently seen in LIVER CIRRHOSIS and conditions with obstruction of the PORTAL VEIN.
Identifier: DOID:10762
Synonyms: Cruveilhier Baumgarten Syndrome; NCPH
Parent terms: is a hepatic vascular disease
